Thin eyebrow
Homo sapiens, DisGeNET, all sources

UMLS: C4281771
Class: Finding

Score 0.1 to 0.3 (12):
AEBP1, PEX1, PEX6, TRPS1, CDC45, CCNK, STAG1, MBTPS2, BCL11B, KREMEN1, UBE3B, RNU4ATAC
